# regulation of non-canonical NF-kappaB signal transduction

Organism: Danio rerio
Source: Gene Ontology annotations
Aspect: biological process
Evidence codes: IBA biological aspect of ancestor; IDA direct assay; IEA electronic annotation; IGI genetic interaction; IMP mutant phenotype

Any process that modulates the frequency, rate or extent of the non-canonical NF-kappaB signaling cascade.

Genes annotated directly (4):
- bcl3 (BCL3 transcription coactivator): involved in, IBA
- akip1 (A-kinase interacting protein 1): involved in, IEA
- notch1a (notch receptor 1a): acts upstream of or within positive effect, IMP PMID:25416946
- il1b (interleukin 1, beta): acts upstream of or within, IDA PMID:21804011; IGI with GenBank:EF095151 PMID:21804011

Further genes annotated to more specific terms (9):
c1qtnf13, ddx41, myd88, sharpin, shrprbck1r, si:ch1073-75o15.3, sting1, tnfaip3, uacaa

Identifier: GO:1901222
Synonyms: regulation of NIK/NF-kappaB cascade; regulation of NIK/NF-kappaB signaling; regulation of non-canonical NF-KB signaling; regulation of noncanonical NF-kappaB signaling; regulation of noncanonical nuclear factor kappaB (NF-kappaB) pathway
Parent terms: is a regulation of intracellular signal transduction
Regulates: regulates non-canonical NF-kappaB signal transduction
Child terms with annotated genes: negative regulation of non-canonical NF-kappaB signal transduction (2); positive regulation of non-canonical NF-kappaB signal transduction (7)
